Organism: Escherichia coli K-12
Source: Gene Ontology annotations
Aspect: molecular function
Evidence codes: IEA electronic annotation

Genes annotated directly (1):
- caiD: enables, IEA

GO term: crotonobetainyl-CoA hydratase activity
Catalysis of the reaction: (R)-carnitinyl-CoA = crotonobetainyl-CoA + H2O.
Identifier: GO:0140427
Parent terms: is a CoA-transferase activity
